# Melanocyte, Epidermis

Organism: Homo sapiens
Source: CellMarker 2.0
Tissue: Epidermis
Condition: normal

Marker genes (3):
- DCT (dopachrome tautomerase): experiment (PMID 34516831)
- KIT (KIT proto-oncogene, receptor tyrosine kinase): experiment (PMID 34516831)
- TYR (tyrosinase): experiment (PMID 34516831)

Cell Ontology: CL:0000148
Papers: scRNA-seq of human vitiligo reveals complex networks of subclinical immune activation and a role for CCR5 in T reg function. Science translational medicine 2021 (PMID 34516831)
